Organism: Homo sapiens
Source: Enrichr library Virus-Host PPI P-HIPSTer 2020
Set type: human proteins that interact, or are predicted to interact, with a virus or viral protein
Resource: http://phipster.org/

Genes (29):
APP, BAG3, BRCA1, C4BPA, CD46, CD55, CFHR4, CSMD1, CSMD3, CSNK2A1, ELAVL1, ESR1, FN1, GRB2, ITGA4, NPM1, SELE, SELP, SFN, SRC, STAT1, STAT3, SVEP1, YWHAB, YWHAE,
YWHAG, YWHAH, YWHAQ, YWHAZ

Gene list: Human rhinovirus A63 1B
